# background diabetic retinopathy

Organism: Caenorhabditis elegans
Source: Alliance of Genome Resources disease annotations
Evidence codes: IEA electronic annotation

This is the earliest stage of diabetic retinopathy, which involves damaged blood vessels in the retina beginning to leak extra fluid and small amounts of blood into the eye.

Associated genes (7):
- ctl-1 (Catalase-2): marker via orthology, IEA based on CAT (Hsa)
- ctl-2 (Peroxisomal catalase 1): marker via orthology, IEA based on CAT (Hsa)
- ctl-3 (Catalase): marker via orthology, IEA based on CAT (Hsa)
- pvf-1 (Platelet-derived growth factor (PDGF) family profile domain-containing protein): marker via orthology, IEA based on PDGFB (Hsa)
- ver-1 (Protein ver-1): marker via orthology, IEA based on FLT1 (Hsa)
- ver-3 (Tyrosine-protein kinase receptor ver-3): marker via orthology, IEA based on FLT1 (Hsa)
- ver-4 (Tyrosine-protein kinase receptor ver-4): marker via orthology, IEA based on FLT1 (Hsa)

Further genes annotated to more specific terms (1):
- F59F5.3 (Protein kinase domain-containing protein)

Identifier: DOID:13208
Synonyms: BDR; non proliferative diabetic retinopathy; nonproliferative diabetic retinopathy; NPDR
Parent terms: is a diabetic retinopathy
Child terms with annotated genes: severe nonproliferative diabetic retinopathy (1)
